Organism: Sus scrofa
Source: Gene Ontology annotations
Aspect: molecular function
Evidence codes: IEA electronic annotation

Genes annotated directly (1):
- BRD3 (bromodomain containing 3): enables, IEA

GO term: histone H3K9cr reader activity
A histone reader that recognizes a histone H3 crotonylated at lysine 9.
Identifier: GO:0140019
Parent terms: is a histone H3 reader activity
